Organism: Homo sapiens
Source: KEA3, PIPs library
Content: binding partners predicted by PIPs

Interacting proteins (64):
ATP2B1 B4GALT6 CALM2 CALML3 CAMK1 CCNB1 CCNH CD4 CDK2 CFL1 CFL2 CLTC CSNK2A1 DDX5 DLG1 DSTN EGFR EPHB1 ESR1 EWSR1 FER GRIN1 GRK1 H3C1 HSP90AA1
INSR IQGAP1 IQGAP2 KAT5 MAG MAX MDN1 MYF5 NR3C1 P2RY4 PARD6A PDPK1 PHKG1 PPEF1 PPIG PRKAA2 PRPH PSMD4 PSTPIP1 RELA RGS16 RGS2 RGS4 RRAD SCTR
SH3BP2 SNCA SNTA1 STAM STAM2 TCF3 TERF2 TNNI2 TRPC3 TRPV1 TRPV4 TRPV6 TTN YWHAE

Kinase: CAMKK1 (calcium/calmodulin dependent protein kinase kinase 1)
